# hyperosmotic stress resistance: decreased (sodium chloride)

Organism: Candida albicans SC5314
Source: Candida Genome Database phenotype annotations

Genes whose perturbation gives this phenotype (9):
- ECM33 (Ecm33p): null, homozygous diploid, classical genetics PMID:26870022
- ERG2 (C-8 sterol isomerase): null, homozygous diploid, classical genetics PMID:26231054
- ERG24 (delta(14)-sterol reductase): null, homozygous diploid, classical genetics PMID:26231054
- PHO4 (phosphate-sensing transcription factor): null, homozygous diploid, systematic mutation set PMID:27458452
- RPS4A (40S ribosomal protein eS4): null, homozygous diploid, classical genetics PMID:25937438
- SPT20 (Spt20p): null, homozygous diploid, classical genetics PMID:24732310
- SRR1 (Srr1p): null, homozygous diploid, classical genetics PMID:21841121
- TPD3 (protein phosphatase 2A structural subunit): null, homozygous diploid, classical genetics PMID:26991697
- YDJ1 (type I HSP40 co-chaperone): null, homozygous diploid, classical genetics PMID:29082232

Parent terms: is a hyperosmotic stress resistance: decreased
